Micronuclei, Genotoxicant-Induced
Homo sapiens, DisGeNET, all sources

UMLS: C1449862
Class: Cell Component

Score 0.3 or more (26):
APEX1 CDKN2A CYP1A1 CYP2E1 EPHX1 EPO ERCC4 GSTM1 GSTT1 H2AX HIF1A INS MGMT NFE2L2 PON1 PPP2R2A PPP2R5C PPP2R5E RAD51 SLC6A3 XPA XPC XRCC1 RASSF1 POLK
LNCRI
